Organism: Homo sapiens
Source: Harmonizome dataset ENCODE Transcription Factor Binding Site Profiles (part 2 of 3)
Set type: transcription factor binding site profile
Association: gene-transcription factor binding site profile associations by binding of transcription factor near transcription start site of gene in cell line
Measurement: transcription factor DNA-binding by ChIP-seq

Genes, continued:
HEXIM2 HEY1 HEYL HFE HGFAC HGSNAT HHIPL2 HIBADH HIBCH HIC1 HIF1A HIF1AN HIGD1C HIGD2A HIGD2B HIKESHI HILPDA HINT1 HINT2 HINT3 HIP1R HIPK1 HIPK2 HIPK3 HIRA
HIVEP3 HJV HLA-DRB6 HLA-E HLA-L HLCS HM13 HMCN1 HMG20A HMGA1 HMGB1 HMGB3P1 HMGCLL1 HMGCR HMGCS1 HMGN2 HMGN3 HMGXB3 HMMR HMOX2 HMSD HNF1A-AS1 HNRNPA2B1 HNRNPA3 HNRNPDL
HNRNPF HNRNPH1 HNRNPH2 HNRNPH3 HNRNPK HNRNPKP3 HNRNPL HNRNPLL HNRNPU HNRNPUL1 HNRNPUL2 HNRNPUL2-BSCL2 HOMER1 HOMER3 HOMEZ HOOK2 HOTTIP HOXA10 HOXA10-HOXA9 HOXA13 HOXA4 HOXA5 HOXB2 HOXB5 HOXB6
HOXC10 HOXC4 HOXC5 HOXC6 HPCA HPCAL1 HPD HPGD HPRT1 HPS3 HPS6 HPSE HPX HRK HROB HS1BP3 HS3ST1 HS3ST3B1 HSBP1 HSCB HSD11B2 HSD17B10 HSD17B11 HSD17B14 HSD17B4
HSD17B6 HSD17B7 HSD3B7 HSDL1 HSDL2 HSF2 HSF2BP HSP90AA1 HSP90AB1 HSPA2 HSPA4L HSPA5 HSPB7 HSPB9 HSPH1 HTR1A HTR1E HTR3A HTR3B HTR7 HTR7P1 HTRA2 HTRA4 HTT HTT-AS
HUNK HYAL2 HYAL3 HYCC1 HYCC2 HYI HYKK HYOU1 HYPK IAH1 IARS1 IBA57 ICA1 ICA1L ICAM1 ICOSLG ID2 ID4 IDE IDH1 IDI1 IDNK IDS IDUA IER2
IER3 IER5 IFFO1 IFI27L2 IFI30 IFI35 IFI6 IFIH1 IFIT1 IFITM2 IFNAR2 IFNB1 IFNG IFNL2 IFNW1 IFT172 IFT22 IFT25 IFT27 IFT38 IFT46 IFT80 IFT88 IGBP1 IGF1
IGF1R IGF2 IGFBP3 IGFBP4 IGFBP5 IGFBP6 IGFL3 IGFLR1 IGSF11 IGSF22 IGSF3 IGSF9 IKBIP IKBKB IKBKE IKZF2 IL10RB IL12A IL12B IL13RA2 IL15 IL15RA IL17D IL17RB IL17RC
IL17REL IL18 IL19 IL1R2 IL1RAP IL1RAPL1 IL1RAPL2 IL20 IL20RA IL27 IL27RA IL36B IL36R IL4I1 IL6 IL6R IL6ST IL7 IL9 ILDR1 ILF2 ILF3 IMMP2L IMMT IMP3
IMP4 IMPA2 INAVA INCENP INE1 ING5 INHBE INIP INKA1 INKA2 INO80 INO80D INPP1 INPP4A INPP4B INPP5D INPP5E INPP5K INSIG2 INSL6 INSM1 INSM2 INSR INSRR INSYN2A
INSYN2B INTS1 INTS10 INTS14 INTS15 INTS2 INTS3 INTS4 INTS7 INTS8 IPO13 IPO7 IPO8 IPO9 IPPK IQCB1 IQCC IQCE IQCK IQCN IQGAP2 IRAG1-AS1 IRAK1BP1 IRAK2 IRAK4
IREB2 IRF1 IRF2BPL IRF3 IRF8 IRF9 IRGM IRGQ IRS1 IRS4 IRX3 IRX4 IRX6 ISCA2 ISCU ISG20 ISG20L2 ISLR2 ISOC1 IST1 ISY1 ISY1-RAB43 ITFG2 ITGA1 ITGA10
ITGA2 ITGA3 ITGA6 ITGA8 ITGA9 ITGAV ITGB1BP1 ITGB2 ITGB3 ITGB4 ITGB5 ITGB8 ITLN1 ITLN2 ITM2B ITM2C ITPK1 ITPKA ITPKB ITPR1 ITPR2 ITPR3 ITPRID2 ITPRIPL2 IVNS1ABP
IWS1 IZUMO4 JADE1 JADE2 JADE3 JAG1 JAG2 JAGN1 JAK2 JAKMIP2 JARID2 JKAMP JMJD1C JMJD6 JMJD8 JMY JPH1 JRK JUN JUP KAAG1 KANK1 KANK2 KAT2B KAT5
KAT6A KAT6B KAT7 KAT8 KATNB1 KATNBL1 KAZALD1 KBTBD2 KBTBD3 KCNA1 KCNA2 KCNA3 KCNA7 KCNB1 KCNC3 KCND1 KCND2 KCND3 KCNE1 KCNF1 KCNG3 KCNG4 KCNH1 KCNH4 KCNH6
KCNH8 KCNIP2 KCNJ11 KCNJ18 KCNJ2 KCNJ3 KCNJ5-AS1 KCNJ6 KCNJ8 KCNK12 KCNK13 KCNK15 KCNK5 KCNK6 KCNK7 KCNK9 KCNMB4 KCNN2 KCNN4 KCNQ3 KCNS3 KCNT1 KCNT2 KCNV1 KCTD11
KCTD12 KCTD15 KCTD18 KCTD20 KCTD3 KCTD6 KCTD8 KDELR1 KDF1 KDM1B KDM2A KDM2B KDM3B KDM5C KDM7A KEAP1 KEL KGD4 KHDC1 KHDRBS3 KHK KHNYN KHSRP KIAA0040 KIAA0513
KIAA0825 KIAA1191 KIAA1328 KIAA1549 KIAA1549L KIAA1671 KICS2 KIF11 KIF12 KIF14 KIF16B KIF1B KIF20A KIF20B KIF21A KIF22 KIF26A KIF26B KIF27 KIF2A KIF3A KIF5B KIF5C KIF9 KIFAP3
KIFBP KIFC2 KIRREL1 KISS1R KIT KITLG KIZ KL KLC2 KLC3 KLF1 KLF14 KLF16 KLF5 KLF8 KLHDC10 KLHDC2 KLHDC8A KLHDC8B KLHDC9 KLHL12 KLHL18 KLHL20 KLHL21 KLHL22
KLHL27 KLHL28 KLHL29 KLHL3 KLHL30 KLHL35 KLHL7 KLHL8 KLHL9 KLK10 KLK11 KLK12 KLKP1 KLLN KLRC4 KLRC4-KLRK1 KLRG2 KMO KMT2A KMT2D KMT2E KMT5A KMT5C KNOP1 KPNA3
KPNA4 KPNA6 KPTN KRABD3 KRABD5 KRI1 KRIT1 KRR1 KRT18 KRT20 KRT8 KRT80 KRT82 KRT83 KRT8P41 KRTAP1-1 KRTAP10-10 KRTAP10-11 KRTAP10-4 KRTAP10-5 KRTAP10-7 KRTAP5-10 KRTAP5-5 KRTAP5-8 KRTAP7-1
KRTCAP2 KRTCAP3 KYNU L2HGDH L3HYPDH L3MBTL1 LACTB LACTB2 LAMA3 LAMA5 LAMC1 LAMC2 LAMC3 LAMTOR1 LAMTOR2 LANCL2 LANCL3 LAP3 LAPTM4A LAPTM4B LARP1B LARP4 LARP6 LARP7 LATS2
LBX2 LCA5L LCAT LCE1A LCE1E LCE1F LCE3A LCLAT1 LCMT1 LCN10 LCN2 LCN8 LCOR LCTL LDAF1 LDB1 LDHB LDHC LDLR LDLRAD1 LDLRAD4 LDOC1 LEKR1 LEMD1 LEMD3
LENEP LENG1 LENG8 LENG9 LEO1 LETM1 LETM2 LETMD1 LGALS3BP LGALSL LGI2 LGI3 LGI4 LGR6 LHB LHFPL5 LHFPL6 LHFPL7 LHX2 LHX4 LIAS LIF LIG1 LIG3 LIG4
LIMCH1 LIMD1 LIMK2 LIN52 LIN54 LIN7A LIN7B LIN9 LINC00029 LINC00111 LINC00160 LINC00173 LINC00207 LINC00226 LINC00229 LINC00239 LINC00240 LINC00254 LINC00273 LINC00323 LINC00324 LINC00339 LINC00421 LINC00460 LINC00466
LINC00475 LINC00482 LINC00486 LINC00518 LINC00526 LINC00574 LINC00612 LINC00652 LINC01011 LINC01465 LINC01550 LINC01551 LINC01588 LINC01599 LINC01600 LINC01621 LINC01963 LINC02210 LINC02389 LINC02716 LINC02870 LINC02875 LINC02902 LINC02908 LINC02913
LINC03033 LINC03040 LINC03103 LINGO1 LIPT1 LIPT2 LIX1 LKAAEAR1 LLGL2 LMBR1 LMBR1L LMBRD1 LMCD1 LMNB1 LMO1 LMOD1 LMOD3 LMTK2 LMX1B LNPEP LNPK LNX1 LNX2 LOC100128076 LOC100128164
LOC100128239 LOC100128531 LOC100128993 LOC100129520 LOC100129534 LOC100130093 LOC100130417 LOC100130950 LOC100130987 LOC100131496 LOC100132111 LOC100132352 LOC100132356 LOC100133286 LOC100133315 LOC100134368 LOC100190940 LOC100268168 LOC100270804 LOC100287036 LOC100287042 LOC100287846 LOC100288069 LOC100288181 LOC100288748
LOC100289361 LOC100289561 LOC100379224 LOC100499194 LOC100499489 LOC100505478 LOC100505549 LOC100505622 LOC100505658 LOC100505666 LOC100505795 LOC100505978 LOC100506071 LOC100506083 LOC100506314 LOC100506368 LOC100506474 LOC100506746 LOC100506804 LOC100507140 LOC100507250 LOC100507373 LOC100507501 LOC100507557 LOC100507577
LOC100507600 LOC100630918 LOC100630923 LOC100631378 LOC100652770 LOC113230 LOC143188 LOC145783 LOC148413 LOC148709 LOC150776 LOC150935 LOC153684 LOC154449 LOC154761 LOC155060 LOC200772 LOC256880 LOC283194 LOC283299 LOC283335 LOC283731 LOC284009 LOC284080 LOC284294
LOC284632 LOC284648 LOC284837 LOC284950 LOC285626 LOC285740 LOC285847 LOC286189 LOC286190 LOC286437 LOC339568 LOC339593 LOC339803 LOC339874 LOC340107 LOC344967 LOC389033 LOC389332 LOC389765 LOC391322 LOC439994 LOC440028 LOC440117 LOC440600 LOC440700
LOC441242 LOC554223 LOC63930 LOC642236 LOC642852 LOC643542 LOC644838 LOC645513 LOC646903 LOC646938 LOC647323 LOC648691 LOC648987 LOC652276 LOC653486 LOC727710 LOC727896 LOC728084 LOC728743 LOC728752 LOC729609 LOC729966 LOC730101 LOC730102 LOC730668
LOC81691 LOC90246 LOC90784 LOC91450 LOC93432 LOC93622 LOH12CR2 LONP1 LONRF2 LOX LOXHD1 LOXL1 LPA LPAR1 LPAR2 LPCAT3 LPCAT4 LPGAT1 LPIN1 LPIN3 LPXN LRAT LRATD1 LRATD2 LRBA
LRCH1 LRFN2 LRFN3 LRIF1 LRIG1 LRIG2 LRIG3 LRP1 LRP10 LRP11 LRP4 LRP5L LRP8 LRRC1 LRRC10B LRRC15 LRRC28 LRRC3 LRRC34 LRRC37A3 LRRC37A5P LRRC3C LRRC4 LRRC41 LRRC42
LRRC46 LRRC49 LRRC4C LRRC58 LRRC59 LRRC61 LRRC71 LRRC75A LRRK1 LRRK2 LRRN3 LRRTM3 LRSAM1 LRWD1 LSG1 LSM11 LSM14B LSM4 LSM6 LSMEM1 LSR LSS LTB4R2 LTBP1 LTBP2
LTBP4 LUC7L2 LURAP1L LUZP2 LXN LY6E LY6E-DT LYL1 LYN LYPD1 LYPD6 LYPD6B LYPLA2 LYPLAL1 LYRM7 LYRM9 LYSET LYSMD1 LYSMD3 LYST LZIC LZTR1 LZTS2 M6PR MACC1
MACF1 MACIR MACROD1 MACROD2 MACROD2-AS1 MACROH2A1 MACROH2A2 MAD2L1 MAD2L2 MADCAM1 MADD MAF MAF1 MAFA MAFB MAFG MAFG-AS1 MAGEA8 MAGED1 MAGEH1 MAGEL2 MAGI1 MAGI3 MAGIX MAIP1
MAL2 MALL MAML2 MAMLD1 MAN1A1 MAN1C1 MAN2A1 MAN2A2 MAN2B2 MAN2C1 MANEAL MANSC1 MAOA MAP1LC3B MAP1LC3C MAP2 MAP2K1 MAP2K7 MAP3K1 MAP3K11 MAP3K12 MAP3K13 MAP3K15 MAP3K20 MAP3K3
MAP3K4 MAP3K5 MAP3K6 MAP3K8 MAP4K2 MAP4K4 MAP4K5 MAP6D1 MAP7 MAPK1 MAPK14 MAPK1IP1L MAPK3 MAPK7 MAPK8IP3 MAPK9 MAPKAP1 MAPKAPK3 MAPKBP1 MAPRE1 MAPT MARCHF11 MARCHF2 MARCHF3 MARCHF5
MARCHF6 MARCHF7 MARCHF8 MARCHF9 MARCKS MARCKSL1 MARF1 MARK1 MARK2 MARK2P9 MARK3 MARVELD1 MARVELD2 MARVELD3 MAST1 MAST4 MASTL MAT2A MAT2B MATCAP1 MATCAP2 MATK MATN1 MATN2 MATN4
MATR3 MAU2 MAX MAZ MB MB21D2 MBD1 MBD2 MBD3 MBD5 MBIP MBLAC2 MBNL1 MBNL3 MBOAT1 MBOAT4 MBOAT7 MBTD1 MBTPS2 MC1R MC3R MC5R MCAM MCC MCCC2
MCEMP1 MCF2L MCF2L-AS1 MCF2L2 MCFD2 MCHR1 MCIDAS MCL1 MCM10 MCM3 MCM3AP MCM3AP-AS1 MCM4 MCM9 MCOLN2 MCRS1 MCTP1 MCTS2 MCU MDC1 MDGA1 MDH2 MDM2 MDP1 MEAF6
MEAK7 MECOM MECR MED10 MED11 MED12L MED13 MED13L MED14 MED17 MED20 MED22 MED23 MED25 MED29 MED30 MED31 MED4 MEF2D MEG3 MEGF10 MEGF11 MEGF8 MEGF9 MEIG1
MEIOC MELTF MELTF-AS1 MEPE MERTK MESD MESP1 MEST MESTIT1 MET METAP1 METAP1D METTL14 METTL17 METTL18 METTL21A METTL23 METTL25 METTL25B METTL2A METTL2B METTL4 METTL5 METTL6 METTL8
MEX3B MEX3C MFAP3L MFF MFGE8 MFN2 MFSD1 MFSD11 MFSD6L MFSD8 MGA MGARP MGAT2 MGAT4A MGAT4C MGAT5B MGC12916 MGC16025 MGC16275 MGC72080 MGME1 MGRN1 MGST2 MGST3 MIB1
MICAL1 MICAL2 MICAL3 MID1IP1 MIDEAS MIDN MIEN1 MIER1 MIF MIF4GD MIGA2 MINAR1 MINDY1 MINDY2 MINDY3 MINK1 MINPP1 MIOX MIPEP MIPOL1 MIR100HG MIR101-1 MIR101-2 MIR1180 MIR1181
MIR1224 MIR1226 MIR1237 MIR1238 MIR124-2 MIR124-3 MIR1243 MIR1245A MIR1245B MIR1247 MIR1252 MIR1257 MIR126 MIR1260B MIR129-1 MIR1293 MIR1306 MIR130A MIR132 MIR1322 MIR1324 MIR134 MIR136 MIR138-1 MIR141
MIR142 MIR143 MIR145 MIR148B MIR152 MIR153-1 MIR1538 MIR17 MIR17HG MIR184 MIR188 MIR18A MIR1908 MIR191 MIR1915 MIR1915HG MIR193A MIR197 MIR19A MIR200C MIR202 MIR203A MIR203B MIR20A MIR21
MIR2116 MIR212 MIR22 MIR2276 MIR2277 MIR2278 MIR23A MIR23AHG MIR24-1 MIR24-2 MIR25 MIR26A1 MIR27A MIR2861 MIR29A MIR301A MIR3074 MIR3121 MIR3124 MIR3128 MIR3130-1 MIR3130-2 MIR3131 MIR3155A MIR3155B
MIR3158-1 MIR3158-2 MIR3167 MIR3185 MIR3189 MIR3190 MIR3191 MIR3194 MIR3197 MIR3198-2 MIR3201 MIR320B1 MIR323B MIR330 MIR33B MIR345 MIR3529 MIR3609 MIR3613 MIR3614 MIR3615 MIR3616 MIR3618 MIR3648-1 MIR3651
MIR3654 MIR365A MIR3661 MIR3663 MIR3678 MIR3684 MIR3687-1 MIR369 MIR375 MIR378D2 MIR382 MIR3907 MIR3911 MIR3913-1 MIR3913-2 MIR3917 MIR3925 MIR3939 MIR3940 MIR3960 MIR409 MIR410 MIR412 MIR425 MIR4253
MIR4254 MIR4258 MIR4262 MIR4266 MIR4290 MIR4291 MIR4304 MIR432 MIR4322 MIR4323 MIR4436A MIR4439 MIR4442 MIR4443 MIR4472-2 MIR4483 MIR4488 MIR449A MIR449B MIR449C MIR4500HG MIR4505 MIR4513 MIR4514 MIR4515
MIR4520-1 MIR4520-2 MIR4521 MIR4529 MIR4531 MIR4536-1 MIR4540 MIR4633 MIR4643 MIR4645 MIR4647 MIR4649 MIR4651 MIR4652 MIR4655 MIR4658 MIR4664 MIR4666A MIR4672 MIR4674 MIR4678 MIR4683 MIR4686 MIR4687 MIR4690
MIR4691 MIR4695 MIR4707 MIR4709 MIR4712 MIR4724 MIR4729 MIR4738 MIR4739 MIR4740 MIR4743 MIR4754 MIR4756 MIR4757 MIR4761 MIR4767 MIR4777 MIR4779 MIR4781 MIR4782 MIR4784 MIR4787 MIR4795 MIR4801 MIR484
MIR485 MIR518C MIR520C MIR521-1 MIR526A1 MIR532 MIR541 MIR548A2 MIR548K MIR548Q MIR548W MIR564 MIR567 MIR578 MIR589 MIR601 MIR602 MIR611 MIR614 MIR615 MIR618 MIR629 MIR630 MIR635 MIR636
MIR638 MIR646HG MIR661 MIR663A MIR663B MIR668 MIR670 MIR671 MIR675 MIR7-2 MIR708 MIR759 MIR760 MIR762 MIR769 MIR770 MIR874 MIR9-1 MIR9-2HG MIR92B MIR93 MIR935 MIR937 MIR942 MIR99AHG
MIRLET7I MIS12 MIS18BP1 MISO1 MITD1 MITF MIX23 MKKS MKNK1 MKNK2 MKS1 MLF2 MLKL MLLT1 MLLT10 MLLT10P1 MLLT11 MLPH MLST8 MLX MLYCD MMAA MMACHC MMGT1 MMP10
MMP11 MMP16 MMP17 MMP25 MNAT1 MND1 MNMIP1 MOAP1 MOB1A MOB1B MOB3A MOB3B MOGAT1 MOGAT2 MOGS MON1A MON1B MON2 MORC2-AS1 MORC4 MORF4L1 MORF4L2 MORN3 MORN4 MORN5
MOV10 MPC1 MPC2 MPHOSPH6 MPLKIP MPND MPO MPPED2 MPV17 MPV17L2 MPZL1 MPZL2 MR1 MRAS MRC2 MREG MRFAP1L1 MRGBP MRGPRF MRGPRG MRGPRG-AS1 MRGPRX4 MRI1 MRM1 MRM2
MRM3 MROH8 MRPL1 MRPL10 MRPL11 MRPL12 MRPL13 MRPL14 MRPL16 MRPL17 MRPL19 MRPL20 MRPL23 MRPL30 MRPL34 MRPL36 MRPL38 MRPL39 MRPL4 MRPL40 MRPL41 MRPL42 MRPL46 MRPL51 MRPL54
MRPL57 MRPL58 MRPS11 MRPS12 MRPS16 MRPS18C MRPS2 MRPS21 MRPS24 MRPS27 MRPS28 MRPS30 MRPS31 MRPS33 MRPS34 MRPS35 MRPS5 MRPS6 MRPS7 MRRF MS4A15 MS4A6E MS4A8 MSH3 MSI1
MSI2 MSL2 MSL3 MSRB1 MSRB2 MSRB3 MST1 MST1P2 MSTO2P MSX2 MT1IP MTBP MTCH2 MTDH MTERF1 MTERF2 MTERF3 MTF1 MTF2 MTFMT MTFP1 MTFR1 MTFR1L MTG1 MTG2
MTHFD1L MTHFD2 MTHFS MTIF2 MTIF3 MTMR10 MTMR11 MTMR3 MTMR4 MTMR6 MTMR9 MTMR9LP MTNAP1 MTNR1A MTO1 MTOR MTPAP MTRES1 MTREX MTRFR MTRNR2L1 MTSS1 MTTP MTX1 MTX2
MTX3 MUC1 MUC20 MUCL1 MUCL3 MUS81 MVB12A MVD MVP MX1 MXD1 MXD3 MXI1 MYBBP1A MYBL1 MYBPC1 MYC MYCBP2 MYCL MYCN MYCNOS MYD88 MYEOV MYG1 MYH10
MYH14 MYH16 MYH7B MYL12A MYL12B MYL6 MYL6B MYL9 MYLIP MYLK MYLK-AS1 MYLK4 MYMK MYNN MYO15B MYO18A MYO19 MYO1B MYO1D MYO1F MYO1H MYO5A MYO5C MYO7A MYO9A
MYOCD MYOD1 MYOF MYOG MYOM3 MYORG MYOZ2 MYOZ3 MYRF MYSM1 MZB1 MZF1 MZT2A MZT2B N4BP2 N4BP2L2 N4BP3 NAA15 NAA20 NAA38 NAA50 NAA80 NAB2 NABP2 NACA4P
NADK NADK2 NADSYN1 NAE1 NAGA NAGK NALF2 NAMPT NANOS1 NANOS2 NANS NAP1L1 NAP1L6P NAPA NAPB NAPEPLD NASP NAT10 NAV1 NAXD NBEA NBL1 NBN NBPF10 NBPF15
NBPF7P NBR1 NBR2 NCALD NCAM2 NCAPD2 NCAPG2 NCBP2 NCBP3 NCCRP1 NCEH1 NCF4 NCK1 NCKAP1 NCKAP5 NCKIPSD NCMAP NCOA2 NCOA3 NCOA4 NCOA5 NCOA7 NCOR1 NCOR2 NCR2
NCR3LG1 NCS1 NDC1 NDC80 NDE1 NDEL1 NDFIP1 NDNF NDRG1 NDRG4 NDST3 NDUFA13 NDUFA6 NDUFA8 NDUFAB1 NDUFAF3 NDUFAF4 NDUFAF6 NDUFAF7 NDUFB1 NDUFB10 NDUFB11 NDUFB3 NDUFB6 NDUFB7
NDUFB9 NDUFC1 NDUFC2 NDUFC2-KCTD14 NDUFS2 NDUFS6 NDUFS8 NDUFV1 NDUFV2 NEBL NECAB2 NECAP2 NECTIN1 NECTIN2 NEDD4 NEDD4L NEDD8 NEDD8-MDP1 NEK1 NEK5 NEK7 NEK8 NELFA NELFCD NEMF
NEO1 NES NETO2 NEU1 NEURL1B NEURL2 NEURL3 NEURL4 NEXMIF NFASC NFAT5 NFATC1 NFATC2 NFATC4 NFE2 NFE2L1 NFE2L2 NFE2L3 NFIB NFIL3 NFKB1 NFKB2 NFKBIA NFKBIE NFKBIL1
NFKBIZ NFS1 NFU1 NFYA NFYB NGDN NGFR NHEJ1 NHERF1 NHLRC1 NHLRC2 NHLRC3 NHS NHSL1-AS1 NHSL2 NHSL3 NIBAN1 NIBAN2 NIF3L1 NIFK NIP7 NIPA2 NIPAL1 NIPAL2 NIPAL3
NIPBL NIPSNAP2 NIPSNAP3A NIPSNAP3B NIT1 NIT2 NKAIN2 NKD1 NKD2 NKIRAS1 NKX2-1 NKX2-5 NLE1 NLGN3 NLRP8 NLRX1 NMB NME1 NME1-NME2 NME2 NME3 NME4 NME6 NME9 NMI
NMNAT1 NMNAT3 NMRAL1 NMRK1 NMT2 NMU NMUR1 NNAT NOA1 NOAZFP NOB1 NOC3L NOD1 NOG NOL10 NOL11 NOL3 NOL4 NOL4L NOL7 NOL8 NOL9 NOM1 NONO NOP10
NOP14 NOP16 NOP53 NOPCHAP1 NOTCH1 NOTCH2 NOTCH2NLA NOTUM NOX1 NOXA1 NPAS2 NPAT NPBWR1 NPC1 NPC1L1 NPC2 NPDC1 NPFF NPFFR1 NPHP3 NPHP3-ACAD11 NPHP3-AS1 NPHS1 NPHS2 NPNT
NPPA-AS1 NPPB NPPC NPR1 NPR2 NPR3 NPRL2 NPTN NPTX1 NPTXR NPY1R NPY2R NPY6RP NQO2 NR1H3 NR1I2 NR2C1 NR2C2AP NR2F1 NR2F2 NR4A1 NR4A2 NR4A3 NR6A1 NRARP
NRAS NRBF2 NRCAM NRDE2 NRF1 NRG2 NRGN NRN1L NRP1 NRTN NRXN2 NSA2 NSDHL NSFL1C NSG1 NSG2 NSMCE1 NSMCE4A NSUN2 NSUN4 NSUN6 NT5C NT5C1A NT5C3A NT5DC1
NT5DC2 NTAN1 NTAQ1 NTHL1 NTMT1 NTN4 NTNG1 NTRK2 NTRK3 NTS NTSR1 NUAK2 NUB1 NUBP1 NUCB1 NUCKS1 NUCLEOLIN NUDCD1 NUDCD2 NUDCD3 NUDT1 NUDT15 NUDT16 NUDT16L1 NUDT17
NUDT19 NUDT22 NUDT3 NUDT7 NUDT8 NUFIP1 NUFIP2 NUGGC NUMB NUP107 NUP153 NUP160 NUP205 NUP210 NUP210P1 NUP37 NUP43 NUP54 NUP62 NUS1 NUSAP1 NWD1 NWD2 NXF1 NXN
NXNL2 NXPH1 NXPH3 NXT1 NYAP1 OARD1 OC90 OCIAD2 OCLN OCRL OCSTAMP ODAD1 ODAD3 ODAD4 ODAPH ODC1 ODR4 OFD1 OGFOD3 OGFR OGG1 OIP5 OLFML2A OLFML2B OLFML3
OMA1 OMP ONECUT2 OPA1 OPCML OPN3 OPN5 OPTN OR11G2 OR1G1 OR1L8 OR2A14 OR2A25 OR2AE1 OR2C3 OR2L13 OR3A1 OR3A4P OR4D1 OR4K2 OR4N2 OR4N4 OR4N5 OR4S1 OR51I2
OR7E91P ORAI1 ORAI3 ORC1 ORC2 ORC4 ORC5 ORC6 ORMDL2 OS9 OSBP2 OSBPL10 OSBPL2 OSBPL7 OSBPL8 OSCP1 OSGEPL1 OSGIN1 OSMR OST4 OSTC OSTF1 OTOP2 OTOR OTUB2
OTUD1 OTUD3 OTUD4 OTUD6B OTUD7B OTULIN OTULINL OVCA2 OVOL2 OXGR1 OXR1 OXSR1 OXT OXTR P2RX4 P2RY1 P2RY11 P2RY13 P2RY2 P3H1 P3H2 P3H4 P4HA1 P4HA2 P4HA3
P4HTM PA2G4P4 PABPC1 PABPC1L PABPC4 PACRGL PACS1 PACSIN3 PADI6 PAF1 PAFAH1B1 PAFAH1B2 PAFAH2 PAG1 PAGE4 PAGR1 PAH PAICS PAIP1 PAIP2 PAIP2B PAK1 PAK2 PAK6 PAK6-AS1
PALM3 PAM16 PAN2 PANK2 PAPOLA PAPPA PAQR4 PARD3 PARD6B PARK7 PARL PARM1 PARP1 PARP14 PARP16 PARP3 PARP6 PARPBP PARS2 PARVA PATL1 PATZ1 PAWR PAX2 PAX5
PAX9 PAXBP1 PAXIP1 PBLD PBXIP1 PC PCBD2 PCBP2 PCBP3 PCCB PCDH1 PCDH12 PCDH15 PCDH18 PCDH7 PCDH8 PCDHA10 PCDHA11 PCDHA12 PCDHA13 PCDHA2 PCDHA4 PCDHA5 PCDHA6 PCDHA7
PCDHA8 PCDHAC1 PCDHB10 PCDHB11 PCDHB12 PCDHB13 PCDHB14 PCDHB16 PCDHB17P PCDHB2 PCDHB3 PCDHB4 PCDHB5 PCDHB6 PCDHB7 PCDHB8 PCDHB9 PCDHGA1 PCDHGA10 PCDHGA11 PCDHGA12 PCDHGA2 PCDHGA3 PCDHGA4 PCDHGA6
PCDHGA7 PCDHGA8 PCDHGA9 PCDHGB1 PCDHGB2 PCDHGB4 PCDHGB5 PCDHGB7 PCDHGC3 PCGEM1 PCGF1 PCGF5 PCGF6 PCIF1 PCK2 PCLAF PCM1 PCMTD2 PCNA PCNAP1 PCNP PCNT PCNX1 PCOLCE PCOLCE2
PCOTH PCP4 PCSK1N PCSK2 PCSK7 PCTP PCYT2 PDCD1 PDCD10 PDCD11 PDCD2 PDCD4 PDCD6IP PDCL PDCL3 PDE11A PDE1B PDE3B PDE4A PDE5A PDE7A PDE8A PDE9A PDGFA PDGFC
PDGFRA PDGFRB PDGFRL PDIA3 PDIA3P1 PDIA4 PDIA5 PDIA6 PDK2 PDLIM1 PDLIM5 PDLIM7 PDP1 PDRG1 PDS5A PDS5B PDSS2 PDXDC1 PDXK PDZD7 PDZD9 PDZRN4 PEAK1 PEAR1 PEBP4
PECR PEDS1 PEDS1-UBE2V1 PEG10 PELI3 PELO PENK PER2 PER3 PES1 PET117 PEX1 PEX10 PEX11B PEX2 PEX26 PEX5 PEX7 PF4V1 PFDN2 PFDN4 PFKFB2 PFKFB4 PFKL PFKM
PFKP PFN2 PGAM1 PGAP3 PGAP6 PGBD2 PGCKA1 PGLS PGLYRP1 PGLYRP2 PGLYRP4 PGM2 PGM2L1 PGPEP1 PGRMC2 PGS1 PHACTR3 PHACTR4 PHAX PHC1 PHC3 PHETA2 PHF11 PHF12 PHF2P1
PHF5A PHF7 PHKA2 PHKG1 PHLDA1 PHLDA2 PHLDB1 PHLDB3 PHLPP1 PHOSPHO2 PHOSPHO2-KLHL23 PHTF1 PHTF2 PHYKPL PI4K2B PIAS3 PIERCE1 PIEZO1 PIGB PIGC PIGF PIGH PIGK PIGL PIGN
PIGO PIGP PIGV PIGW PIGX PIGZ PIH1D1 PIK3AP1 PIK3CA PIK3IP1 PIK3R1 PIK3R2 PIK3R5 PIKFYVE PILRA PILRB PIM1 PIM2 PIN1 PINK1 PINX1 PIP4P2 PIP5K1B PIP5K1C PIP5KL1
PIPOX PIR PISD PITPNA PITPNC1 PITPNM1 PIWIL3 PJA2 PKD1L1-AS1 PKHD1 PKIG PKN1 PKN3 PKNOX1 PKNOX2 PKP2 PKP4 PLA2G2A PLA2G4D PLA2G4F PLA2G7 PLAGL1 PLAGL2 PLAUR PLBD1
PLBD2 PLCB1 PLCB2 PLCB3 PLCD3 PLCE1 PLCG1 PLCG2 PLCL1 PLCL2 PLD1 PLEC PLEKHA3 PLEKHA5 PLEKHA6 PLEKHA7 PLEKHA8 PLEKHA8P1 PLEKHB2 PLEKHD1 PLEKHG1 PLEKHG2 PLEKHG4 PLEKHH1 PLEKHH2
PLEKHH3 PLEKHJ1 PLGRKT PLK1 PLK2 PLK3 PLK4 PLOD2 PLOD3 PLPP3 PLPP6 PLPPR1 PLRG1 PLSCR3 PLXDC1 PLXDC2 PLXNA2 PLXNA4 PLXNB3 PLXNC1 PM20D1 PMEPA1 PML PMM2 PMP22
PMPCB PMS2 PMS2P1 PMS2P3 PMS2P4 PMVK PNISR PNKD PNKP PNMA1 PNMT PNOC PNP PNPLA4 PNPLA6 PNPLA7 PNPO PNRC2 POC1B POC1B-GALNT4 PODNL1 POFUT1 POFUT3 POGK POGLUT1
POGLUT2 POLA1 POLD2 POLDIP3 POLE3 POLG2 POLH POLI POLM POLQ POLR1A POLR1B POLR1D POLR1F POLR1G POLR2B POLR2C POLR2D POLR2H POLR2I POLR2J POLR2J3 POLR2J4 POLR3A POLR3B
POLR3C POLR3E POLR3G POLR3GL POLR3H POM121 POM121L2 POMK POMP POMT1 POMT2 PON3 POP1 POP7 POPDC1 POR POU2AF3 POU2F1 POU2F2 POU2F3 POU6F1 PPA1 PPA2 PPARD PPARG
PPARGC1B PPAT PPBPP2 PPCS PPDPF PPFIA1 PPFIA3 PPFIBP1 PPFIBP2 PPIA PPIB PPIF PPIH PPIL1 PPIL3 PPIL4 PPIL6 PPL PPM1D PPM1E PPM1F PPM1G PPM1H PPM1J PPME1
PPOX PPP1CA PPP1CB PPP1R12A PPP1R14B PPP1R14D PPP1R16B PPP1R2 PPP1R21 PPP1R26 PPP1R37 PPP1R3B PPP1R3C PPP1R3D PPP1R3E PPP1R42 PPP1R9A PPP1R9B PPP2CA PPP2CB PPP2R2A PPP2R5A PPP2R5B PPP2R5E PPP3CA
PPP3CA-DT PPP3R1 PPP4C PPP4R2 PPP4R3A PPP4R3B PPP5C PPP6C PPP6R2 PPRC1 PPT1 PPY PRAC2 PRADC1 PRAME PRCP PRDM1 PRDM15 PRDM16 PRDM4 PRDM5 PRDM6 PRDM8 PRDM9 PRDX2
PRDX5 PREB PRELID1 PRELID2 PRELID3B PRELP PREP PREPL PRG4 PRICKLE1 PRICKLE2 PRICKLE3 PRICKLE4 PRIM1 PRIM2 PRIMA1 PRKAA1 PRKAB1 PRKAB2 PRKAG1 PRKAR1A PRKAR2B PRKCA PRKCD PRKCE

Set: CTCF_MCF-7_hg19_8
